# monocarboxylic acid transmembrane transporter activity

Organism: Candida albicans SC5314
Source: Gene Ontology annotations
Aspect: molecular function
Evidence codes: IMP mutant phenotype; ISS sequence or structural similarity

Enables the transfer of monocarboxylic acids from one side of a membrane to the other. A monocarboxylic acid is an organic acid with one COOH group.

Genes annotated directly (7):
- CAALFM_C106510CA (uncharacterized protein): enables, ISS PMID:19055746
- JEN1 (Jen1p): enables, IMP PMID:19968788
- CAALFM_C106980CA (uncharacterized protein): enables, ISS PMID:19055746
- CAALFM_C202580WA (uncharacterized protein): enables, ISS PMID:19055746
- RUT1: enables, ISS PMID:19055746
- CAALFM_C402510WA (uncharacterized protein): enables, ISS PMID:19055746
- CAALFM_C603540WA (uncharacterized protein): enables, ISS PMID:19055746

Further genes annotated to more specific terms (22):
ATO1, ATO10, ATO2, ATO5, ATO6, ATO7, ATO9, CAALFM_C302620CA, CAALFM_C602650CA, CAALFM_CR08610WA, DAL5, DAL52, DAL8, DAL9, FAT1, FRP3, FRP5, FRP6, PXA1, PXA2, SLY41, VHT1

Identifier: GO:0008028
Parent terms: is a carboxylic acid transmembrane transporter activity
Child terms with annotated genes: acetate transmembrane transporter activity (10); allantoate transmembrane transporter activity (4); lactate transmembrane transporter activity (1); biotin transmembrane transporter activity (1); pantothenate transmembrane transporter activity (1); fatty acid transmembrane transporter activity (3); pyruvate transmembrane transporter activity (2); phosphoenolpyruvate transmembrane transporter activity (1); dethiobiotin transmembrane transporter activity (1)
